Organism: Homo sapiens
Source: Human Phenotype Ontology gene annotations

Genes with this phenotype in their diseases (1):
- ARID1B (AT-rich interaction domain 1B): Coffin-Siris syndrome 1 (OMIM:135900)

Phenotype: Lumbosacral hirsutism
Abnormally increased hair growth in the lumbosacral region.
Identifier: HP:0009747
Parent terms: is a Localized hirsutism
